Organism: Xenopus tropicalis
Source: Alliance of Genome Resources disease annotations
Evidence codes: IEA electronic annotation

Associated genes (28):
- akap12 (A-kinase anchoring protein 12): marker via orthology, IEA based on Akap12 (Rno)
- alpi (alkaline phosphatase, intestinal, gene 1): implicated via orthology, IEA based on PHO8 (Sce)
- alpi.2 (alkaline phosphatase, intestinal, gene 2): implicated via orthology, IEA based on PHO8 (Sce)
- alpl (alkaline phosphatase, liver/bone/kidney): implicated via orthology, IEA based on PHO8 (Sce)
- brca2 (BRCA2, DNA repair associated): implicated via orthology, IEA based on Brca2 (Rno)
- cbl (Cbl proto-oncogene, E3 ubiquitin protein ligase): marker via orthology, IEA based on CBL (Hsa)
- cdc5l (cell division cycle 5 like): implicated via orthology, IEA based on CDC5L (Hsa)
- chek2 (checkpoint kinase 2): implicated via orthology, IEA based on CHEK2 (Hsa)
- cited2 (Cbp/p300-interacting transactivator, with Glu/Asp rich carboxy-terminal domain, 2): implicated via orthology, IEA based on Cited2 (Rno)
- cxcr4 (C-X-C motif chemokine receptor 4): implicated via orthology, IEA based on CXCR4 (Hsa)
- ddr1 (discoidin domain receptor tyrosine kinase 1): marker via orthology, IEA based on DDR1 (Hsa) | implicated via orthology, IEA based on DDR1 (Hsa)
- e2f1 (E2F transcription factor 1): marker via orthology, IEA based on E2F1 (Hsa) | implicated via orthology, IEA based on E2F1 (Hsa)
- efemp2 (EGF containing fibulin extracellular matrix protein 2): implicated via orthology, IEA based on EFEMP2 (Hsa)
- egr1 (early growth response 1): marker via orthology, IEA based on EGR1 (Hsa)
- ercc1 (excision repair cross-complementation group 1): implicated via orthology, IEA based on ERCC1 (Hsa)
- ezh2 (enhancer of zeste 2 polycomb repressive complex 2 subunit): implicated via orthology, IEA based on EZH2 (Hsa)
- gstm1 (glutathione S-transferase mu 1): implicated via orthology, IEA based on GSTM3 (Hsa)
- hsd17b10 (hydroxysteroid (17-beta) dehydrogenase 10): marker via orthology, IEA based on HSD17B10 (Hsa)
- LOC116408818 (parathyroid hormone 4-like): implicated via orthology, IEA based on PTH (Hsa)
- lzic (leucine zipper and CTNNBIP1 domain containing): marker via orthology, IEA based on Lzic (Rno)
- msh2 (mutS homolog 2): marker via orthology, IEA based on MSH2 (Hsa)
- msh6 (mutS homolog 6): marker via orthology, IEA based on MSH6 (Hsa)
- mthfr (methylenetetrahydrofolate reductase (NAD(P)H)): implicated via orthology, IEA based on MTHFR (Hsa)
- nob1 (NIN1 (RPN12) binding protein 1 homolog): implicated via orthology, IEA based on NOB1 (Sce)
- ptprb (protein tyrosine phosphatase, receptor type B): marker via orthology, IEA based on PTPRB (Hsa)
- rb1 (retinoblastoma 1): implicated via orthology, IEA based on RB1 (Hsa)
- serpinf1 (serpin peptidase inhibitor, clade F (alpha-2 antiplasmin, pigment epithelium derived factor), member 1): implicated via orthology, IEA based on SERPINF1 (Hsa)
- tp53 (tumor protein p53): implicated via orthology, IEA based on TP53 (Hsa), Tp53 (Rno), Trp53 (Mmu)

Further genes annotated to more specific terms (1):
ccng1

Disease: osteosarcoma
A bone sarcoma that is located in bone that has material basis in cells of mesenchymal origin. It usually involves bones and less frequently extraosseous sites. It often involves the long bones (particularly distal femur, proximal tibia, and proximal humerus).
Identifier: DOID:3347
Synonyms: OSRC; OSTEOBLASTIC OSTEOSARCOMA; osteogenic sarcoma; osteogenic sarcomas; osteoid sarcoma; osteosarcomas
Parent terms: is a bone sarcoma; is a Bone Tissue Neoplasms
Child terms with annotated genes: localized osteosarcoma (1); bone osteosarcoma (1)
